Organism: Homo sapiens
Source: Harmonizome dataset TISSUES Text-mining Tissue Protein Expression Evidence Scores
Set type: tissue
Association: protein-tissue associations from automated text-mining of biomedical literature
Measurement: association by text-mining

Genes (572):
GNAT3, PLCB2, TRPM5, PKD1L3, TAS1R2, FFAR4, PKD2L1, TAS1R3, TAS2R38, NTF4, CA6, SHH, TAC1, BDNF, CALCA, TAS2R40, CALHM1, P2RX2, TMEM44, TAS1R1, TAS2R30, CALHM3, GRM4, ASCL1, P2RX3,
MCTP1, ENTPD2, TRPV1, FFAR1, CALHM2, ENO2, MUSK, SCARB2, NTF3, KRT14, TAS2R3, PIGY, CD36, TAS2R14, SCARB1, KCNK16, PANX1, VAMP2, ALKBH1, MYOG, CAP2, MYF5, LCN1, CALB1, KRT8,
DST, PTCH1, SYNGR1, GAD1, GRM1, TCHH, NPS, TAS2R16, CALB2, ANO7, CCK, MYOD1, NRCAM, UBQLN3, NCAM1, DSP, MB, SIX1, GNA14, TGFBR2, TRPM8, CRTAC1, CLCN4, CAP1, GRIK4,
KRT13, JAG2, NPY, KRT20, RIC8B, MBOAT4, DEFB1, ANKK1, KRT33A, FGF10, MYH6, GPR87, STC1, GAL, HMCN1, KRT18, VIP, ASIC1, HES6, ITPKC, FLG, FXYD6, ADCY8, CAMK2D, LEPR,
RIC8A, KRT15, WNT10B, SYNGR2, SERPINB3, KCNK1, GOPC, NGF, SCEL, HCN4, FOXN3, BATF2, MSRA, POU3F1, DBH, SPRR2A, SIX4, SNAP25, GRM2, MYF6, DNAH8, BCHE, KCNK5, SLC18A3, PABPN1,
TRPM4, GDF5, KCNB1, SNAP23, GRIK1, CYP26B1, TPH1, FST, NTRK2, ARTN, ACHE, PAX9, LPAR5, ABCC9, ARL2BP, MT4, SLC17A8, SEMA3F, LGALS3, PLS1, PTDSS2, CCND1, TH, SPRR3, GNAI3,
BMP4, NGFR, SLC2A14, NKX2-3, TRPV4, DSC3, MTUS1, MYRF, HOXC13, GRIA4, KCNK3, KRT2, PCNA, SCNN1D, TRPA1, ITGB8, VSNL1, GDNF, ABRA, SEMA3A, ITGB6, AQP10, AK6, GNAI2, NOG,
NCK1, SUMF2, ALPG, ALPL, PCBP1, ALPP, FOXRED1, SLC17A6, ITGB7, UBC, GPRC6A, CA2, GCG, FOS, PANX3, RPS27A, PLCB4, EGFR, GRK5, SLC6A11, SLC29A1, MBTPS2, SPRR1B, OGFR, BMP7,
TP53, SV2B, CCKAR, PAX3, ADCY2, SYP, KCNK18, SYT1, NKX2-2, SCN9A, RBFOX1, PYY, UBB, FGF4, LCMT2, CLDN8, ATP12A, CST7, ATP4A, KCNB2, HCN1, DSG1, EPGN, TBX1, GRIA1,
GPR4, GAP43, TGFB3, GRM3, MVD, GRP, ITGB4, PANX2, CALM3, POLR2A, CALM2, ATP2B4, CALM1, CTSC, STIM1, CENPF, ACP3, KRT7, MYBPC1, PVALB, EDA, ELP1, CASR, DDC, TNFSF14,
SLN, PROX1, RAG2, F2, MPI, PON3, ADORA2B, DES, EMP2, CLDN6, STATH, MYH1, SCGN, FRY, MED1, SYN2, PDLIM7, GSTA3, SLC25A18, IL10RA, GSTA4, GSTA2, GNAQ, ACTN2, CA9,
MMP2, CAB39L, CASP3, ENDOG, MAU2, TPD52L2, MMP9, CCL23, CRADD, MIR346, CENPH, GALNT2, MAP3K3, MMP25, PPOX, BAX, COMMD9, ANXA5, CDC27, CPOX, MIR27B, TIMP2, MIR25, G3BP1, ONECUT3,
MIR19A, CDC25C, VEGFC, EGFL7, RALB, IDH3B, AKT1, BMF, BIRC5, CDH1, ISCA2, APIP, FUCA1, RGS1, COQ6, KLK10, RHOA, CDKN1A, TPD52, TLN1, PTTG1, ABCC5, NME3, NME4, MAP3K7,
SFN, FJX1, BCL2L1, BLCAP, HDAC1, ING5, IDO1, ATR, ROCK1, RAD21, ABCD4, SUV39H1, HIF1A, EPAS1, UBE2E3, ZNF410, PLAU, CASP10, MMP1, KIF2C, RACK1, TIMP1, BBC3, ETS1, ROBO1,
PTGS2, NME2, PAX1, RLN1, PPP1R12A, TRIM44, PDCD4, EP300, CASP8, TPT1, JDP2, SAA2, CDC25B, FOXP1, CHEK1, PPFIA1, CHPF, CCNE1, IDH2, WEE1, PHLDA1, MMP7, DNAJB1, CD109, ATG5,
SOS1, RPTOR, STAT3, LAMA2, MMP8, PFKM, IGFBP6, SKP2, FECH, LTBP3, IL22, ACYP1, LTBP2, CCNB1, NPRL2, PARP1, HK1, SPRY2, NDUFS3, MED19, PYGB, PYGL, PYGM, PDHX, MIR222,
JUN, SLC1A1, CCNL1, RRAD, CCNA1, MYO6, CD274, BECN1, COL18A1, E2F6, MIR15B, NOS1, EIF5A2, RIPK4, DDIT3, TNKS, GSTP1, PLCG1, E2F5, GOLPH3, PTEN, MCRIP2, MMP14, SASH1, ESPN,
H2AC20, H2AC19, H2AC18, CNTN6, GNA15, NPW, CHGA, GRM8, GNA11, CA3, PRKDC, FOXC1, FGF6, PHOX2A, SHF, KCNQ1, TPM3, TUBA1A, GALR2, WNT1, CNTFR, TIMP3, ASIC2, ITGA6, SOX2,
SST, CASP9, SYN3, JUND, OMD, CCNB2, TWIST1, DNAJC5, E2F3, TBP, ROCK1P1, WNT11, SIGLEC10, SPRY1, BSG, ATP2B1, E2F4, NKX2-5, BMP3, TSPO, PRSS1, INA, ACVR2A, HSF4, DLX5,
SOX17, GSTM2, TBX3, ATP2A1, IL32, ANGPTL4, KRT10, PPARA, CYP26A1, EIF5A, ADAM10, CDK1, NOTCH2NLA, GDF15, NOTCH2, CACNA1S, SCN4A, TGFB2, SRSF1, ENPEP, DLK1, NOTCH3, FGFR4, BMI1, XRCC6,
SLC6A1, CHRNA4, OPRM1, TXN, ILK, ATF4, MDM2, MMP10, ETV4, MIR21, MAPK3, JAG1, RALA, TYRO3, FLT4, MMP11, KL, NOTCH4, FGF8, IFNA1, HTR1A, WNT5A, HDAC9, PYM1, MYEF2,
HDAC2, ATP2A2, TPM1, HSP90AA1, LAMC1, ATF3, IKBKB, LDHA, MAPK8, IRS2, SP1, MC4R, CSN1S1, TNFSF10, ISL1, NEFH, IGF1R, IGFBP5, REEP5, NFKBIA, METTL13, KRT81, TRPV3, MKI67, CLDN7,
ATP2A3, ABL1, SRC, AIFM1, ANG, REV3L, RAC2, PTN, CDH2, SRF, SCNN1B, SAA1, BPIFA1, VEGFA, GFRA1, NTS, GRM5, FOXO1, ANXA1, NOTCH1, OR10A4, MAOB

Gene set: tongue
A fleshy movable process of the floor of the mouths of most vertebrates that bears sensory end organs and small glands and functions especially in taking and swallowing food and in humans as a speech organ. (BRENDA Tissue and Enzyme Source Ontology, BTO_0001385)
